# trifluoperazine BOSS

Organism: Homo sapiens
Source: Enrichr library DSigDB
Set type: genes related to a drug: targets, kinase assay hits, perturbation signatures and literature links
Resource: http://tanlab.ucdenver.edu/DSigDB/DSigDBv1.0/

Genes (44):
- TNFRSF13C (TNF receptor superfamily member 13C)
- DRD3 (dopamine receptor D3)
- DRD1 (dopamine receptor D1)
- ATXN2 (ataxin 2)
- RAD52 (RAD52 DNA repair protein)
- CYP3A4 (cytochrome P450 family 3 subfamily A member 4)
- KRIT1 (KRIT1 ankyrin repeat containing)
- SMAD3 (SMAD family member 3)
- TP53 (tumor protein p53)
- IDH1 (isocitrate dehydrogenase (NADP(+)) 1)
- GMNN (geminin DNA replication inhibitor)
- PTGER2 (prostaglandin E receptor 2)
- APAF1 (apoptotic peptidase activating factor 1)
- MAP4K2 (mitogen-activated protein kinase kinase kinase kinase 2)
- AURKB (aurora kinase B)
- MAPK1 (mitogen-activated protein kinase 1)
- GLP1R (glucagon like peptide 1 receptor)
- USP1 (ubiquitin specific peptidase 1)
- ABCB1 (ATP binding cassette subfamily B member 1)
- TDP1 (tyrosyl-DNA phosphodiesterase 1)
- INHCAP (inhibitor of carbonic anhydrase pseudogene)
- SLC25A20 (solute carrier family 25 member 20)
- CYP2D6 (cytochrome P450 family 2 subfamily D member 6 (gene/pseudogene))
- THPO (thrombopoietin)
- PLA2G7 (phospholipase A2 group VII)
- DRD2 (dopamine receptor D2)
- CBX1 (chromobox 1)
- HTR2A (5-hydroxytryptamine receptor 2A)
- KCNH2 (potassium voltage-gated channel subfamily H member 2)
- GYPE (glycophorin E (MNS blood group))
- BAZ2B (bromodomain adjacent to zinc finger domain 2B)
- CHRM4 (cholinergic receptor muscarinic 4)
- STK33 (serine/threonine kinase 33)
- HTR2C (5-hydroxytryptamine receptor 2C)
- CYP2C19 (cytochrome P450 family 2 subfamily C member 19)
- UBE2N (ubiquitin conjugating enzyme E2 N)
- ATP1B1 (ATPase Na+/K+ transporting subunit beta 1)
- KCNQ1 (potassium voltage-gated channel subfamily Q member 1)
- MPHOSPH8 (M-phase phosphoprotein 8)
- MLLT3 (MLLT3 super elongation complex subunit)
- CYP19A1 (cytochrome P450 family 19 subfamily A member 1)
- RGS4 (regulator of G protein signaling 4)
- CYP1A2 (cytochrome P450 family 1 subfamily A member 2)
- EHMT2 (euchromatic histone lysine methyltransferase 2)
